Organism: Homo sapiens
Source: ChEA3 tissue library, lung
Content: genes co-expressed with the factor in samples of this tissue

Co-expressed genes (300):
OR7G2 FKBP4P1 SPO11 RP11-304C12.4 RP11-101E19.8 DNAJB8 CTD-2014B16.1 MIPEPP1 NUTF2P7 DUX4L33 ENTR1P1 HSD3BP2 POM121L3P UBTFL1 GARIN3 HNRNPA1P9 SLC22A6 KYNUP2 CENPIP1 RP11-96J19.4 SBF1P1 RP11-432M8.19 RP4-552O12.1 CTC-311G1.1 UGT2B29P
VN2R3P OR4Q2 RP11-402P6.2 RP11-366M4.19 OR6C3 CICP13 UQCRC2P1 RP11-534I8.1 RP11-344N17.9 OR1M1 LONRF2P2 RP11-87O11.1 RP11-314A15.3 FMO10P AP000403.3 GLUD1P9 PDHA2 C1QL1P1 LYPLA1P1 RP11-344N17.11 AC136352.1 KRTAP25-1 RP11-179G8.1 HIRAP1 OR7E160P
FAM8A6P RP11-282M24.1 MTND1P28 OR2T6 RP11-342M1.6 USP17L27 USP17L28 USP17L29 USP17L30 AC090954.5 NDUFS5P4 SSX8P TRIM60P15 RP11-768G3.1 RP11-16P20.2 RP11-88L20.1 OR5T3 GUCY2GP RPSAP68 ZNF646P1 RP11-534P19.1 OR51L1 PIGPP4 LIPT1P1 RP11-168P6.2
AC005255.6 C11orf40 FATE1 MAPRE1P3 PCNAP1 OR2AP1 KLK15 CKS1BP5 MTND3P13 RP11-613E4.5 C16orf78 RP11-560A7.1 ABHD17AP9 OR11H2 RP4-591B8.3 RP11-182E14.1 SNX18P5 SAGE3P KRT125P FABP3P2 FTHL17 KCTD9P6 CTD-2613O8.1 RP11-501H19.2 SLC20A1P3
OR6B3 B3GALNT2P1 MARK2P13 RP11-382M14.1 ABCB10P3 RP3-431A14.4 RP11-59D5__B.3 BTF3P14 RP11-468N14.5 MAGEE2 IQCF4P FOLH1B PCBP2P3 RPL32P35 RP11-399F4.1 FAM24A MED15P8 RP6-60B16.1 ABCD1P2 ACTL9 RP11-959I15.1 P2RY10BP SLC16A1P1 RP11-309P22.1 GUCY2F
CH17-184J24.1 RP11-1042B17.2 IFNA6 GFRA4 RP11-560G2.2 IFNA16 USP17L4 PRR35 RP11-626K17.5 OPN1MW3 RP11-126O22.9 OR4K15 RP11-158O16.1 THEMIS3P MRPS15P1 AC018880.1 RP11-746P2.3 DUX4L34 AC018892.9 PPIAP17 OR13A1 ZNF114P1 TUBB4BP5 RP11-390F10.3 RP11-380I10.3
FAM90A18 FAM90A19 OR2V2 OR4F7P RP11-326A19.2 SDAD1P4 RP11-365D23.4 RPL35P6 WBP1LP11 MTND4P27 BMP6P1 ARL2BPP8 SLC22A12 OR52N3P FTLP13 RP11-684B2.5 RPL19P18 CROCCP1 FCN2 RP11-433P17.1 OR10G6 PCNPP2 RP11-529A4.15 PABPC1P8 PSKH2
USP17L24 USP17L25 USP17L26 MAPK6P4 RP11-445P17.5 RP11-192B18.1 OR2AG1 AP000593.5 OR2F2 FABP9 AC092638.1 OR5B19P SUPT20HL2 RP11-147B8.4 CEACAMP1 OR6T1 RNF152P1 RP11-1325J9.1 OR10H4 ASS1P4 FAM8A3P WASF4P OR10G4 MTND4P5 OR4L1
CH507-254M2.5 AC004899.3 RP11-589N15.1 RP1-59B16.1 GOLGA8EP RP11-667M19.5 FRG2JP TMEM174 BDP1P VN1R104P SLC34A1 RP11-1081L13.3 OR2A15P RP11-372K20.1 OR5J7P KRTAP8-3P OR7E103P OR2T12 DKKL1P1 CHMP1AP1 OR14C36 RP11-378N18.1 AC006335.10 RPP40P1 MTND6P1
UBE2DNL AC009947.2 CTD-2020P22.1 RP11-598G2.1 OR4U1P RP11-654F3.1 KRTAP6-2 FGFR3P1 CTD-2336O2.4 IGLVI-38 AC068287.1 CXorf51A AF146191.8 RP11-274E7.1 CTC-360J11.5 RP4-630C24.1 PIP5K1P2 OR4A7P AC127383.1 RP11-512G4.1 RP11-362M19.1 RPL5P27 AP000362.1 AC114755.3 ASB17
RP11-313I2.10 SPACA1 SURF6P1 NANOGP10 OR52Z1 CR848007.5 ASS1P9 RP11-745K9.2 OR52I2 RP11-2G1.3 MTND2P17 RP11-339D20.1 RP11-31H15.2 RP11-160H12.3 GS1-388B5.5 RPSAP34 PRAMEF22 OR5M10 CTD-2619J13.1 RP11-325M4.2 RPL9P15 RP11-471G13.2 CTA-298G8.2 AC006499.5 MTND1P24
CICP20 OR6M3P RPS20P25 LYZL2 RP11-798K23.3 RP5-998G20.1 FECHP1 PGAM4P2 CRYGD RPL7AP61 RP11-746P2.6 OR4X2 RP5-884C9.3 OR5AS1 RP11-378I6.2 NDUFA5P6 CDY11P RP11-726G23.12 COX6CP15 PPP1R2P5 OR5B3 PRAMEF15 ZNF541 LRRC34P1 RPL12P45

Transcription factor: TFDP3 (transcription factor Dp family member 3)
